Organism: Homo sapiens
Source: ChEA3 tissue library, colon
Content: genes co-expressed with the factor in samples of this tissue

Co-expressed genes (300):
SPEN, KMT2A, PRRC2C, SETD2, TNRC6A, NIPBL, SETD5, EP400, KMT2D, ASXL2, EP300, BPTF, UBR4, LATS1, MED13L, LARP4B, ASH1L, NSD3, TRRAP, CREBBP, ANKRD17, YLPM1, KMT2C, SOS1, NFAT5,
ATP2A2, SCAF11, BOD1L1, SMG1, FOXJ3, ZNF609, SETX, QSER1, ARID1A, ANKHD1, KDM3B, MACF1, PUM2, HUWE1, VPS13D, KAT6A, MYSM1, CHD9, TET3, HELZ, UBN2, TRIP12, HECTD4, CDK12, ATXN7,
HERC2, TASOR2, ZNF318, LCOR, FBXO11, ZKSCAN8, SRRM2, TRIO, ARID2, INO80D, ZFC3H1, PRP4K, SRCAP, USF3, NR2C2, KANSL1, BRD10, BIRC6, SMC5, AKAP11, KMT2E, STRN, ZC3H11A, PRPF8, PRR14L,
USP24, PSME4, RFX7, ELK4, SCAF8, NSD1, NBPF10, NBPF19, DDI2, VPS13C, OTUD4, BRAF, BRWD3, RSF1, RBM25, HIPK1, ZNF652, PURA, USP34, ATF7IP, ANKRD11, RP11-274B21.1, RUFY3, MED13, CHD7,
RBM26, ADNP, BICRAL, SP1, AGO2, RREB1, DICER1, SIN3A, FNBP4, CH17-472G23.4, ARFGEF1, MYCBP2, MTX3, JMJD1C, NUP153, CNOT1, UBR5, ITSN2, NPEPPS, CELF1, RC3H1, MTOR, HIPK2, UBR2, GPATCH8,
HERC1, DYNC1H1, NCOA2, DMXL1, DIDO1, PRRC2B, NSD2, AKAP9, FRYL, SMARCC2, INO80, LARP1, DOCK1, DDX17, CBX5, NCOA6, HCFC1, MKI67, ATXN1L, UTRN, TMEM131, BLTP1, YTHDC2, WDR26, TNRC6B,
DCAF1, NKTR, ZNF462, DOCK5, UBP1, HNRNPU, KIAA1671, FAM193A, CSPP1, GOLGA4, ZBED6, UGGT1, ZC3H12C, AFDN, NCOR1, DYRK1A, DNAJC13, DDX5, WDFY3, MAP3K2, ALMS1, ZMYM4, KAT6B, TSSK4, RALGAPB,
USP7, TP53BP1, RP11-511H9.3, WNK1, SEC16A, SYNCRIP, RC3H2, MON2, MAML1, ZCCHC14, TUT7, RAPGEF5, IPO8, SNRNP200, ZBED4, SFSWAP, TLK1, TLK2, WAC, ANKRD12, ZC3H13, NOTCH2, RP11-731D1.1, MAGI3, UBE3A,
DMXL2, NBPF14, SPTBN1, CTD-2010I16.1, ZFP91, MDN1, GTF3C1, PIKFYVE, NHLRC2, ITPR3, WASH5P, CDC42BPA, POGZ, SENP6, MDC1, PBRM1, RAD50, CHD2, SMG7, PCF11, SYNE2, CNOT6, NCBP3, GABPA, EIF3A,
LRRFIP1, RP11-631M6.3, HIVEP1, RNF111, GBF1, MBTD1, VWA8, EIF4G3, REV1, SMARCC1, SMCHD1, KIAA0232, MRTFB, AGAP1, SLTM, SRRM1, GSPT1, MBNL1, PAK2, TSC1, TUBGCP3, KDM5A, AGFG1, PCNT, AP1G1,
TOP1, AKAP13, RBM33, NRIP1, ARHGEF11, BDP1, PHF3, PAFAH1B1, TRIM33, GON4L, EEA1, KIF1B, PAPOLA, CEP350, WWP1, KLF12, NBPF12, PSD3, RALGAPA1, DMTF1, CBL, ZNF407, NCOA1, PPTC7, RP11-397J20.1,
DNHD1, DGKH, PCLO, CLDN20, PTAR1, CCDC93, VPS13A, SNX18P9, BTAF1, TNIK, MGA, TAOK1, HIVEP2, ZNF33A, PRDM10, BMP2K, ERC1, SIK2, CEP95, RP11-537E18.1, ARHGEF12, POLR2A, DCAF7, CLASP1, DNMBP

Transcription factor: SON (SON DNA and RNA binding protein)
